Acute Experimental Pancreatitis
Mus musculus, Rat Genome Database disease ontology annotations

Acute inflammation of the pancreas induced experimentally in laboratory animals.

Identifier: DOID:9007558
Parent terms: is a acute pancreatitis; is a Experimental Pancreatitis
Evidence codes: IEP expression pattern; IMP mutant phenotype; ISO sequence orthology

Genes annotated directly (34):
- Atp2a2 (ATPase, Ca++ transporting, cardiac muscle, slow twitch 2): treatment, ISO PMID:18416460
- Bcl2l1 (BCL2-like 1): ISO PMID:19331832
- Becn1 (beclin 1, autophagy related): treatment, IEP PMID:22850625
- Cdkn1a (cyclin dependent kinase inhibitor 1A): ISO PMID:10451498
- Ednra (endothelin receptor type A): treatment, ISO PMID:12799311
- Fas (Fas cell surface death receptor): IEP PMID:15797225 | severity, IMP PMID:15797225
- Fasl (Fas ligand): IEP PMID:15797225 | severity, IMP PMID:15797225
- Gss (glutathione synthetase): ISO PMID:17897920
- Hmgb1 (high mobility group box 1): treatment, ISO PMID:23706497
- Hspa5 (heat shock protein family A (Hsp70) member 5): ISO PMID:26464680
- Icam1 (intercellular adhesion molecule 1): treatment, ISO PMID:10201790; ISO PMID:23706497
- Il10 (interleukin 10): ISO PMID:19399939 | treatment, ISO PMID:25323753
- Il4 (interleukin 4): treatment, ISO PMID:24876883
- Jak1 (Janus kinase 1): treatment, ISO PMID:21369693
- Kmo (kynurenine 3-monooxygenase): disease progression, IMP PMID:26752518; ISO PMID:28398044
- Kras (Kras proto-oncogene, GTPase): ISO PMID:8913708
- Lamp2 (lysosomal-associated membrane protein 2): IEP PMID:22850625
- Map1lc3a (microtubule-associated protein 1 light chain 3 alpha): treatment, IEP PMID:22850625
- Mdm2 (MDM2 proto-oncogene): ISO PMID:19850968
- Mir155 (microRNA 155): IEP PMID:30497068 | treatment, IMP PMID:29937734
- Parp1 (poly (ADP-ribose) polymerase family, member 1): IMP PMID:16127429
- Proc (protein C): treatment, ISO PMID:19680809
- Procr (protein C receptor, endothelial): ISO PMID:25688263 | treatment, ISO PMID:24749346
- Ptafr (platelet-activating factor receptor): treatment, ISO PMID:21633536
- Reg1 (regenerating islet-derived 1): ISO PMID:1985964 | severity, ISO PMID:19129610
- Reg3b (regenerating islet-derived 3 beta): ISO PMID:11066135
- Serpinc1 (serine (or cysteine) peptidase inhibitor, clade C (antithrombin), member 1): treatment, ISO PMID:19546838
- Serpinf1 (serine (or cysteine) peptidase inhibitor, clade F, member 1): ISO PMID:10360224
- Serping1 (serine (or cysteine) peptidase inhibitor, clade G, member 1): ISO PMID:10360224
- Spink1 (serine peptidase inhibitor, Kazal type 1): treatment, ISO PMID:15765407
- Tnf (tumor necrosis factor): ISO PMID:12845374; ISO PMID:15164724
- Tnfrsf1a (tumor necrosis factor receptor superfamily, member 1a): ISO PMID:15164724
- Tnfrsf1b (tumor necrosis factor receptor superfamily, member 1b): ISO PMID:15164724
- Vwf (Von Willebrand factor): ISO PMID:17708840
